# negative regulation of biomineral tissue development (GO:0070168)

Organism: Rattus norvegicus
Source: miEAA, GO Annotations indirect mature

microRNAs (4):
- rno-miR-101a-3p
- rno-miR-133a-5p
- rno-miR-34a-3p
- rno-miR-34a-5p
